RAW VEGETABLE CONSUMPTION
Homo sapiens, Enrichr library GWAS Catalog 2025

Set type: genes mapped to variants associated with a trait
Resource: https://www.ebi.ac.uk/gwas

Genes (18):
ARMH3, CADM2, CRTC2, CSMD1, CTNNA2, DENND4B, DNAJC1, GATAD2B, KCNIP2, MAPKAP1, MLLT10, MSRA, OGA, PBX3, SKIDA1, SLC27A3, SLC39A1, XKR6
